positive regulation of isotype switching to IgE isotypes
Sus scrofa, Gene Ontology annotations

Any process that activates or increases the frequency, rate or extent of isotype switching to IgE isotypes.

Identifier: GO:0048295
Synonyms: positive regulation of class switch recombination to IgE isotypes; positive regulation of class switching to IgE isotypes; positive regulation of isotype switch recombination to IgE isotypes; up regulation of isotype switching to IgE isotypes; up-regulation of isotype switching to IgE isotypes; upregulation of isotype switching to IgE isotypes
Parent terms: is a positive regulation of isotype switching; is a regulation of isotype switching to IgE isotypes
Regulates: positively regulates isotype switching to IgE isotypes
Aspect: biological process
Evidence codes: IEA electronic annotation

Genes annotated directly (1):
- CLCF1 (cardiotrophin like cytokine factor 1): involved in, IEA
